GO term: regulation of T cell differentiation in thymus
Species: Sus scrofa
Database: Gene Ontology annotations
Description: Any process that modulates the frequency, rate or extent of T cell differentiation in the thymus.
Identifier: GO:0033081
Synonyms: regulation of thymic T cell differentiation; regulation of thymocyte cell differentiation; regulation of thymocyte differentiation
Parent terms: is a regulation of T cell differentiation
Regulates: regulates T cell differentiation in thymus
Child terms with annotated genes: negative regulation of T cell differentiation in thymus (4); positive regulation of T cell differentiation in thymus (4); regulation of positive thymic T cell selection (2)
Aspect: biological process
Evidence codes: IEA electronic annotation

Genes annotated directly (1):
- CLPTM1 (CLPTM1 regulator of GABA type A receptor forward trafficking): involved in, IEA

Further genes annotated to more specific terms (9):
FOXJ1, FOXN1, IHH, RASGRP1, SHH, TMEM131L, TOX, VNN1, ZC3H8
